monoclonal gammopathy of uncertain significance
Drosophila melanogaster, Alliance of Genome Resources disease annotations

A blood protein disease that is characterized by the presence of an abnormal protein called monoclonal protein in the blood.

Identifier: DOID:7442
Synonyms: benign monoclonal gammopathies; benign monoclonal gammopathy; MGUS; monoclonal gammopathy of undetermined significance
Parent terms: is a plasma cell neoplasm; is a Paraproteinemias; is a Hypergammaglobulinemia
Evidence codes: IEA electronic annotation

Associated genes (1):
- Myd88 (Myd88): implicated via orthology, IEA based on Myd88 (Mmu)
